# atopic dermatitis

Organism: Homo sapiens
Source: DISEASES (Jensen lab), knowledge channel; confidence from 1 to 5

An allergic contact dermatitis that is a chronically relapsing inflammatory allergic response located in the skin that causes itching and flaking.

Genes annotated directly (2):
- CARD11 (caspase recruitment domain family member 11): confidence 5, MedlinePlus
- FLG (filaggrin): confidence 5, MedlinePlus

Identifier: DOID:3310
Synonyms: allergic dermatitis; ATOD; atopic dermatitides; atopic eczema; atopic neurodermatitides; atopic neurodermatitis
Parent terms: is a allergic contact dermatitis; is a Immediate Hypersensitivity; is a Genetic Skin Diseases
